gga-miR-126-5p
Gallus gallus, miRDB v6.0

Method: targets predicted by MirTarget, scored from 50 to 100; a score above 80 is most likely real

Predicted targets, score 80 to 90 (132):
SLC25A37 AFF1 HOXB5 HACD1 ZBTB18 CASKIN1 IKZF2 MEGF10 TMEM200A DENND10 PI4K2B INPP4B NAALADL2 BRSK1 GABRA5 LOC107049174 PRR5L MGAT3 PRTG JAG1 POFUT1 STAG2 CEP85L NAF1 MYEF2
FGD3 ZNF521 NAGPA NOX3 HECW1 ACP1 SDK2 ASIC2 KSR2 STRBP ARMC1 IFITM10 FNIP2 ADAMTSL1 ZBTB20 CEP170 GNA14 MAP1A NFXL1 ANTXRL RGS4 GATA3 ITGB6 UBE2V2 CCSER1
VEZF1 RPRD1A AP3B1 PHF3 SPAST PRKACB DPYD CHN1 EHD3 TPPP PLXDC2 GLRB SHISA1 LOC107049146 BRPF3 ERAP1 TAMM41 RGS10 TMEM47 RAB30 ZC3H12D SLCO3A1 DLL4 RASSF9 DUT
IDE HAGH TMEM132E WDSUB1 LRRC49 BNC2 TASP1 FRYL HOXA4 PCBP2 GULP1 RNF14 PAX7 AIG1 FOXD3 AKNA MAPK10 SLIT2 TEAD3 CMSS1 FIGNL2 TMEM41B CRBN SARM1 RAB21
LOC423119 FOXO3 ATRN MRPS9 RIMKLB IQSEC1 CDIN1 LRP6 SNX29 BEND3 RAD54B GDF9 NUDCD1 BMPR2 EPHB2 SIX5 DUS4L RABL3 PPP4R1 SPATA2 NKX3-1 ARFIP1 BAG5 EIF4A2 WDR47
ATXN1 GRM1 C21orf91 FOXC2 CDYL2 RPF1 TBC1D1

Predicted targets, score 90 to 100 (187):
XKR4, SLC14A2, SOX7, RHBDF2, KCNQ1, MEX3A, RASA2, CDCA2, PDX1, CHIC2, PIP4K2B, EREG, MPST, AES, C1S, DOK6, NTM, PDGFRA, DUSP5, PCDH20, NMNAT1, CCDC3, CHN2, FBXL8, CD99,
SYT7, SLC30A4, DACH1, TCEB1, THAP4, ZC2HC1B, COG6, ARL8A, SERTAD4, LCMT1, FLRT2, VSTM2A, SLC9A6, PFKFB3, VGLL3, FGF12, EYA4, LOC107051909, MBD5, PARD6G, CDH9, HIVEP3, HOXC12, ATP6AP1, SOX12,
RUNX1T1, LOC418423, RREB1, ADAP1, SIK3, MELTF, CA9, BNC1, PKDREJ, MICU3, YPEL2, USP6NL, ATP6V0D1, FYB1, GABRA1, FXR1, TRPM5, EBF1, FGF14, FAM199X, PPP2R2B, ISL1, RNF126, LOC107056693, GRM8,
BIRC6, TNS1, SYT9, XKR6, FGF7, ELAVL4, EPHA10, NFASC, ZRSR2, GALNT7, ZFAT, YWHAG, CASK, CTHRC1, TTC7B, YIPF6, PRKCA, FREM1, TFAP2B, TRPM1, PLCE1, HECW2, POU3F3, TFAP2E, PNOC,
UNK, MAGI1, SUSD5, IL17A, SYNE3, AFG3L2, PLSCR1, ATP8B3, OSGIN1, SCUBE1, CDK19, LIF, POLK, IMPAD1, CADM1, ARPP21, CKAP4, SOX5, CNTNAP4, FBRSL1, FGFRL1, FBN3, ZDHHC21, FUT9, IGSF9B,
MIPOL1, ONECUT3, CACNA2D1, DPYSL2, TNC, GPBP1, MED13L, METTL11B, LOC428144, SYT2, FAM20C, NETO2, DAZL, SNX27, COL11A1, KCNQ2, PHF14, NIPAL2, HEY2, C6, CDC73, RBM20, LRRTM1, SOX1, SSR1,
GTF2E2, CREB1, MEIS1, PCASP3, MYO9A, CD226, FBXO31, HS3ST3B1L, BARHL1, LSAMP, TRIM41, NRTN, ARPC1A, CNNM4, ADGRB3, BBTN1, LRRC1, TSPAN1, SPRED2, ETV3, SLC37A3, RERE, CNOT6, ORC2, SPACA1,
SLITRK6, NSUN3, ITGB8, DYNC1I1, TMED7, C1QTNF2, GFRA2, THNSL1, LOC427470, PRORSD1P, TRAF3, TMX3

Transcript models since retired from RefSeq, score 80 or more (283):
XM_001231540, XM_001233399, XM_001234328, XM_003640755, XM_003641360, XM_004934707, XM_004935074, XM_004935456, XM_004935457, XM_004935648, XM_004935649, XM_004935734, XM_004935737, XM_004935738, XM_004936544, XM_004936919, XM_004937006, XM_004937157, XM_004937516, XM_004938248, XM_004938467, XM_004938794, XM_004939384, XM_004939495, XM_004939499,
XM_004939730, XM_004939737, XM_004939804, XM_004940455, XM_004941098, XM_004944148, XM_004945080, XM_004945169, XM_004945170, XM_004945308, XM_004947099, XM_004947100, XM_004947102, XM_004947466, XM_015274273, XM_015275146, XM_015275147, XM_015275148, XM_015275149, XM_015275234, XM_015275671, XM_015275840, XM_015275850, XM_015275891, XM_015275962,
XM_015275963, XM_015275967, XM_015276316, XM_015276317, XM_015276326, XM_015276328, XM_015276330, XM_015276331, XM_015277104, XM_015277106, XM_015277214, XM_015277216, XM_015277222, XM_015277334, XM_015277337, XM_015277341, XM_015277342, XM_015277425, XM_015277586, XM_015277928, XM_015278982, XM_015278983, XM_015278985, XM_015279095, XM_015279241,
XM_015279340, XM_015279419, XM_015279420, XM_015280086, XM_015280105, XM_015280203, XM_015280210, XM_015280677, XM_015281443, XM_015281574, XM_015281575, XM_015281576, XM_015281617, XM_015281619, XM_015281620, XM_015281621, XM_015281666, XM_015281700, XM_015281701, XM_015281707, XM_015281708, XM_015281709, XM_015281711, XM_015281712, XM_015281713,
XM_015281714, XM_015281716, XM_015281717, XM_015282003, XM_015282045, XM_015282047, XM_015282211, XM_015282413, XM_015282508, XM_015282770, XM_015282771, XM_015282776, XM_015283428, XM_015283577, XM_015283761, XM_015283762, XM_015283763, XM_015283765, XM_015283966, XM_015283967, XM_015283970, XM_015283971, XM_015283972, XM_015283973, XM_015283974,
XM_015283975, XM_015283976, XM_015283977, XM_015284016, XM_015284022, XM_015284023, XM_015284024, XM_015284025, XM_015284027, XM_015284028, XM_015284029, XM_015284030, XM_015284031, XM_015284032, XM_015284033, XM_015284034, XM_015284035, XM_015284037, XM_015284038, XM_015284039, XM_015284040, XM_015284041, XM_015284042, XM_015284043, XM_015284051,
XM_015284053, XM_015284239, XM_015284279, XM_015284485, XM_015284547, XM_015284672, XM_015284847, XM_015284848, XM_015284849, XM_015284850, XM_015284851, XM_015284853, XM_015284905, XM_015284906, XM_015285179, XM_015285185, XM_015285194, XM_015285499, XM_015285500, XM_015285501, XM_015285532, XM_015285631, XM_015285640, XM_015286104, XM_015286180,
XM_015286601, XM_015286602, XM_015286603, XM_015286604, XM_015286605, XM_015286606, XM_015286609, XM_015286680, XM_015286681, XM_015287209, XM_015287656, XM_015287818, XM_015287823, XM_015288400, XM_015288705, XM_015288829, XM_015288909, XM_015288982, XM_015289212, XM_015289420, XM_015289489, XM_015289876, XM_015289883, XM_015289884, XM_015290156,
XM_015290204, XM_015290218, XM_015290225, XM_015290375, XM_015290911, XM_015290948, XM_015290950, XM_015290952, XM_015291368, XM_015291527, XM_015291930, XM_015291931, XM_015291977, XM_015291979, XM_015291986, XM_015292642, XM_015292752, XM_015292784, XM_015293204, XM_015293289, XM_015293337, XM_015293371, XM_015293418, XM_015293637, XM_015293737,
XM_015293738, XM_015293739, XM_015293823, XM_015294032, XM_015294193, XM_015294195, XM_015294199, XM_015294302, XM_015294379, XM_015294455, XM_015294457, XM_015294726, XM_015295006, XM_015295007, XM_015295008, XM_015295009, XM_015295010, XM_015295011, XM_015295253, XM_015295338, XM_015295784, XM_015295785, XM_015296635, XM_015296636, XM_015296637,
XM_015296639, XM_015296683, XM_015296684, XM_015296685, XM_015296714, XM_015296828, XM_015296829, XM_015297142, XM_015297152, XM_015297153, XM_015297154, XM_015297573, XM_015298224, XM_015298229, XM_015298231, XM_015298723, XM_015298724, XM_015298758, XM_015299519, XM_015299738, XM_015299739, XM_015299822, XM_015300265, XM_416217, XM_417506,
XM_418870, XM_419735, XM_419826, XM_420549, XM_425293, XM_425704, XM_426078, XM_429858
